Organism: Homo sapiens
Source: Enrichr library GWAS Catalog 2025
Set type: genes mapped to variants associated with a trait
Resource: https://www.ebi.ac.uk/gwas

Genes (1515):
A2M, A2ML1, AAR2, ABCA4, ABCG8, ABHD6, ABI3, ABI3BP, ABT1, ABTB1, ACAA2, ACAD11, ACADS, ACAT1, ACD, ACO2, ACP1, ACP2, ACSM4, ACTC1, ACTG1, ACTR1A, ACVR2A, ACYP2, ADAMTS20,
ADAMTS7, ADAMTS9, ADAMTSL1, ADAMTSL4, ADCY5, ADD3, ADGRG7, ADGRL3, ADK, ADTRP, AFF1, AGBL2, AGR3, AGRP, AIP, AKAP12, AKAP13, AKAP6, ALDH1A1, ALDH6A1, ALDH9A1, ALKAL1, ALKAL2, ALPG, ALPI,
ALPP, AMDHD1, ANAPC16, ANGPT1, ANHX, ANK3, ANKFY1, ANKLE2, ANKRD1, ANKRD10, ANKRD28, ANKRD42, ANKRD52, ANKRD9, ANKS1A, ANO8, ANP32E, ANTXR2, ANXA3, ANXA8, AP1G1, AP3M1, AP4M1, AP5B1, APBA1,
APH1A, APH1B, API5, APOC1, APOC3, APOE, APOLD1, ARFRP1, ARHGAP22, ARHGAP27, ARHGAP32, ARHGEF17, ARHGEF3, ARID2, ARIH2, ARL11, ARL14EP, ARL15, ARL16, ARL3, ARL6IP1, ARL6IP6, ARMS2, ASAP1, ASB1,
ASB3, ASCC2, ASPG, ATM, ATN1, ATP10A, ATP13A1, ATP1B2, ATP2A3, ATP2C1, ATP6V0D1, ATP6V1E2, ATXN3, ATXN7, AUTS2, AXIN1, AXIN2, AZGP1, B3GNT7, B4GALNT2, BAHCC1, BAHD1, BAIAP3, BANK1, BARHL2,
BARX2, BAZ2B, BBOF1, BCAS3, BCL11A, BCOR, BEGAIN, BEND4, BHLHE23, BICC1, BICRA, BICRAL, BIN3, BIRC6, BLK, BLOC1S1, BLOC1S2, BMP2, BMP2K, BMP3, BMP4, BMPR1A, BOD1, BPIFC, BPTF,
BSN, BTN1A1, BTN2A1, BTN2A2, BTN3A1, BTN3A2, BTN3A3, C1GALT1, C1QTNF4, C1S, C2CD5, C4BPA, C5, C6, CA12, CA14, CA8, CABP2, CABP4, CABP5, CACNA1D, CACNA1I, CADM2, CALN1, CAMK2N1,
CAMKMT, CAMKV, CAMSAP2, CAP1, CARD10, CARMIL1, CARMIL2, CAV1, CAV2, CBX5, CCDC12, CCDC134, CCDC137, CCDC154, CCDC25, CCDC38, CCDC57, CCDC66, CCDC88A, CCDC89, CCDC9, CCDC90B, CCNC, CCND1, CCSER2,
CD14, CD34, CD46, CD47, CD55, CD63, CD68, CDC42BPB, CDH2, CDHR1, CDHR4, CDK12, CDK2, CDK5R2, CDKAL1, CDKN1B, CDKN3, CDRT15, CELF1, CELF4, CELSR3, CENPM, CENPT, CEP250, CERS4,
CFAP36, CHAC2, CHADL, CHCHD7, CHD3, CHD7, CHDH, CHFR, CHMP4B, CHRNA3, CHRNB1, CHRNB4, CHRND, CHRNG, CHST1, CHST14, CILP2, CINP, CKAP4, CLCN7, CLDN23, CLSTN3, CLU, CLVS2, CLYBL,
CMC1, CMSS1, CNBD2, CNDP2, CNGB3, CNPY2, CNPY4, CNTNAP5, CNTROB, COBL, COL10A1, COL4A3, COL5A1, COL6A1, COL6A2, COL8A1, COPZ1, COQ10A, COQ5, COQ8A, CORO1B, COX10, CPNE1, CPOX, CPSF2,
CPZ, CR1, CR1L, CR2, CREB1, CREB3L2, CREBZF, CRIPTO, CRTAP, CRYGN, CS, CSDC2, CSMD1, CSRNP3, CTBP2, CTCF, CTDSP2, CTNNA2, CTNNB1, CTNND2, CTRL, CTSB, CUEDC2, CUL5, CWC27,
CXCR5, CXXC5, CYB5D2, CYP26A1, CYP26C1, CYP2D6, CYP2D7, DAG1, DAGLA, DCAF12, DCAF4, DCAF5, DCBLD2, DCDC1, DCN, DCP1A, DCTN1, DCXR, DDB2, DDIT4, DDRGK1, DDX28, DDX3X, DDX5, DDX59,
DDX6, DEFB134, DEFB135, DEFB136, DENND3, DENND5B, DESI1, DGKA, DGKE, DIAPH1, DIPK1A, DIS3L2, DLC1, DLG2, DLK1, DLL4, DNAH9, DNAJB12, DNAJC13, DNAJC14, DOCK3, DOCK4, DOCK9, DOK2, DPEP2,
DPEP3, DPF3, DRD1, DSCAM, DSCAML1, DSE, DUS1L, DUS2, DYM, DYNC1I1, DYNC1I2, DYNC2I1, DYNLRB2, DZANK1, EBF1, EBLN2, EBPL, ECEL1, ECM1, EDC4, EED, EEF1E1, EEPD1, EFEMP1, EFHD1,
EFNA1, EFNA3, EGR3, EIF1B, EIF2S2, EIF4E2, EIPR1, ELOVL3, ELOVL7, ELP6, ELSPBP1, EMB, EML6, EMP1, ENKD1, ENSA, ENTPD5, EP300, EPAS1, EPB41L1, EPB41L4A, EPHB2, EPO, ERBB2, ERBB3,
ERC2, ERG, ERGIC3, ERI1, ERLEC1, ERLIN1, ESRP2, ESRRG, ESYT1, ESYT2, ETNK1, ETS1, ETV3L, EVC, EXD2, EXOC6, EXPH5, EXT2, EZR, FABP2, FADS1, FADS2, FAM110C, FAM124A, FAM13A,
FAM167A, FAM168A, FAM180B, FAM76B, FAR2, FASN, FAT3, FBN1, FBN2, FBN3, FBXL20, FBXO11, FBXO7, FCF1, FCHSD1, FDFT1, FEN1, FERD3L, FEV, FGF10, FGF11, FGF5, FHIT, FILIP1L, FKBP7,
FLAD1, FLI1, FLT1, FNBP4, FNDC3B, FOXC1, FOXP1, FRA10AC1, FRK, FRMD8, FRMPD2, FSCN2, FSHB, FST, FTCD, FXN, FXR2, FXYD2, GABRB3, GAL3ST4, GALNT15, GALNT7, GAPVD1, GATA4, GATAD2A,
GBF1, GC, GCC1, GCKR, GCLM, GDF11, GDF2, GDF5, GDPD1, GFOD2, GGACT, GHITM, GIN1, GJC3, GJD2, GK2, GLI3, GLIS1, GLIS3, GLOD5, GLRX5, GMDS, GMEB2, GMIP, GMPR2,
GNB3, GNGT2, GNPDA2, GOLGA3, GOLGA8B, GOLPH3L, GPC2, GPC6, GPD2, GPHB5, GPR152, GPR19, GPR25, GPR37, GPR75, GPX6, GRAMD1B, GRB7, GRIA4, GRIK1, GRIN2A, GRIN2B, GRM3, GRM6, GSDMA,
GSDMB, GSG1L, GSTP1, GTF3C6, GUCY2D, GUF1, GXYLT1, H1-1, H1-2, H1-4, H1-5, H1-6, H2AC12, H2AC14, H2AC16, H2AC17, H2AC4, H2AC6, H2BC11, H2BC12, H2BC13, H2BC14, H2BC15, H2BC3, H2BC5,
H3C1, H3C10, H3C11, H3C12, H3C2, H3C3, H3C8, H4C1, H4C11, H4C12, H4C13, H4C2, H4C3, H4C7, H4C8, HAL, HAPLN4, HAT1, HCN1, HDAC3, HDGF, HDGFL1, HELZ2, HFE, HGS,
HHIP, HIVEP3, HLA-DQA1, HLA-DRB5, HMGN4, HMGN5, HNRNPA3, HNRNPD, HRG, HS3ST3B1, HS6ST3, HSD11B2, HSF2BP, HSF5, HSPA5, HTRA1, IDNK, IFRD1, IFT54, IGF1, IGF1R, IGFLR1, IGSF10, IGSF11, IGSF22,
IKZF3, IKZF4, IL17RB, IL23A, IL4, INKA1, IP6K1, IP6K2, IQCF1, IRX5, ITGA4, ITGA7, ITPA, ITPKB, ITPR2, JPH3, KAT5, KATNAL1, KAZALD1, KBTBD3, KBTBD8, KCNA4, KCNA6, KCNAB3, KCNH6,
KCNJ2, KCNJ5, KCNMA1, KCNQ5, KCTD16, KCTD19, KCTD6, KDM4A, KDM4E, KIF14, KIF21B, KIF3A, KIF9, KIRREL1, KLF12, KLF15, KLF17, KLF9, KLHDC8A, KLHL18, KLHL42, KLRG1, KMT2A, KMT2B, KNL1,
KPNA2, KPNA3, KRTCAP2, KSR2, L3MBTL2, L3MBTL4, LACTB, LAMA2, LAMTOR4, LARGE2, LATS2, LBH, LBX1, LCAT, LCORL, LCTL, LHX3, LHX4, LIME1, LIN37, LIN52, LIPG, LNP1, LOXL1, LPAR2,
LRFN5, LRIG1, LRIG2, LRIT1, LRIT2, LRP1, LRPPRC, LRRC2, LRRC23, LRRC36, LRRC38, LRRC3C, LRRC45, LRRC4C, LRRN1, LTA4H, LTBP2, LTBP3, LY86, LYL1, LYN, LZTS3, M1AP, MAD1L1, MAD2L1,
MADD, MAF, MAFF, MAGI1, MAGI2, MAMLD1, MAP1B, MAP1LC3B, MAP3K1, MAP3K11, MAPK8, MAPK8IP1, MAPT, MARVELD3, MAS1L, MAU2, MBD5, MBLAC1, MCHR1, MCHR2, MCL1, MCM2, MCM7, MCTP2, MCU,
ME3, MED1, MED24, MEF2C, MEI1, METAP1D, METTL15, METTL25B, MEX3B, MFHAS1, MFRP, MFSD2A, MGAT5B, MGLL, MICB, MICU1, MKLN1, MLH3, MMP16, MMP19, MMP2, MN1, MNAT1, MOB2, MON1A,
MORF4L1, MOS, MPDU1, MPPED2, MROH9, MRPL12, MRPL24, MRPL28, MRPL43, MRPS21, MRPS27, MRTFA, MSANTD4, MSI2, MSRA, MST1, MST1R, MTCH2, MTCL2, MTHFD1L, MTMR3, MTMR4, MTMR9, MTX3, MUC22,
MUCL3, MVB12B, MXI1, MYBPC3, MYCL, MYCN, MYO1D, MYO5B, MYOZ2, MYRF, NAA11, NABP2, NACA2, NAGA, NALCN, NBEAL2, NCAN, NCAPG2, NCOA2, NDUFA13, NDUFA6, NDUFB1, NDUFS3, NEBL, NECTIN2,
NEDD4, NEDD8-MDP1, NEUROD2, NEUROD4, NFAM1, NFATC1, NFATC3, NFE2L2, NFIA, NFIX, NFKB1, NFKB2, NFKBIL1, NFS1, NFYC, NICN1, NIN, NIT2, NKAPL, NKX2-2, NLGN2, NOD1, NOG, NPAT, NPBWR1,
NPC2, NPIPB7, NPLOC4, NPM2, NPPC, NR1D2, NR1H3, NR5A2, NRIP1, NSF, NT5DC1, NTM, NTN4, NTRK2, NUAK2, NUDT3, NUFIP1, NUP160, NUP37, NUPR1, NUTF2, NYAP1, OCA2, OGFRL1, OIT3,
OPCML, OR2AE1, OR2B2, OR2B6, OR6C1, OR6C2, OR6C3, OR6C4, OR6C6, OR6C65, OR6C68, OR6C70, OR6C74, OR6C75, OR6C76, OR9K2, ORMDL2, ORMDL3, OSBP2, OSBPL6, OTUD4, OTUD7B, OTX2, OXLD1, P2RY6,
PA2G4, PACSIN1, PAFAH1B2, PALM2AKAP2, PAM, PAN2, PARD6A, PARPBP, PAX2, PAX6, PBX1, PBX2, PBX3, PBX4, PCBP3, PCCA, PCDH18, PCDH7, PCDH9, PCDHA1, PCDHB1, PCDHB11, PCDHB12, PCDHB15, PCDHB16,
PCDHB2, PCDHB3, PCDHB4, PCDHB5, PCDHB6, PCDHB7, PCDHB8, PCDHB9, PCDHGA1, PCLO, PCNX3, PCSK7, PDE11A, PDE3A, PDE5A, PDE6C, PDE6G, PDHB, PDK4, PDLIM2, PDXK, PEAK1, PEX14, PEX5, PFKFB4,
PGAP3, PGAP6, PGBD1, PGF, PHACTR3, PHB1, PHB2, PHETA2, PHF1, PHF11, PHF19, PHF20, PHF21A, PHF5A, PHLDB1, PHLPP2, PHOSPHO1, PHRF1, PI15, PIAS4, PICALM, PIK3CA, PIK3R4, PILRA, PITPNM1,
PITX3, PKD1L1, PKD1L3, PKD2L1, PKHD1, PKN2, PLA2G12B, PLA2G15, PLA2G6, PLA2R1, PLAG1, PLCG1, PLCH2, PLEKHA1, PLEKHA3, PLEKHG4, PLEKHO1, PLPP2, PLPPR3, PLXNA1, PLXNA2, PLXNA4, PMEL, PMFBP1, PMM1,
PNMT, PNPT1, PODXL2, POGLUT3, POLG2, POLR1F, POLR1H, POLR2A, POLR3F, POLR3H, POM121L2, POMP, POT1, POU6F2, PPARA, PPARGC1A, PPFIBP1, PPHLN1, PPIP5K2, PPM1A, PPM1B, PPM1E, PPP1R13B, PPP1R1B, PPP1R3B,
PPP4R2, PPP4R3B, PPP6C, PRAG1, PRDM13, PRDM2, PRDM8, PREPL, PRICKLE1, PRKG2, PRL, PRMT6, PRMT7, PROX1, PRPF3, PRPF40A, PRPF6, PRRX1, PRSS16, PRSS3, PRSS35, PRSS55, PRSS56, PSD, PSEN1,
PSEN2, PSENEN, PSKH1, PSMB10, PSMC3, PSME4, PSORS1C1, PTBP1, PTCD2, PTH1R, PTPN23, PTPN5, PTPN6, PTPRC, PTPRCAP, PTPRF, PTPRJ, PTPRN2, PTPRR, PVRIG, PXDN, PXK, PYM1, PZP, QKI,
QRICH1, QSOX2, R3HDM2, RAB18, RAB5B, RAB8B, RABEPK, RAC3, RAD51, RAD51B, RALY, RANBP10, RANGAP1, RAPSN, RARB, RASA2, RASGEF1B, RASGRF1, RASSF2, RB1CC1, RBBP7, RBFOX1, RBM12, RBM25, RBM39,
RBM45, RBM5, RBM6, RBMS1, RBMS3, RBP5, RBX1, RCBTB1, RCN1, RD3L, RDH10, RDH16, RDH5, RELL2, RELT, RERE, REV3L, RFXANK, RGMA, RGR, RGS18, RGS3, RHOA, RIMBP2, RIMS1,
RIPOR1, RMDN3, RNASEH2C, RNF123, RNF150, RNF26, RNF43, RNLS, ROBO1, ROMO1, RORA, RORB, RP1L1, RPGRIP1, RPP14, RPRD2, RPS10-NUDT3, RPS15A, RPS20, RPS26, RPS27L, RPS6KA3, RPS6KB2, RPS6KC1, RPUSD2,
RRAS2, RREB1, RRP1B, RTEL1, RTKN, RUNX1, RXRA, SACK1F, SAV1, SCAF11, SCAI, SCAND1, SCAP, SCARA3, SCGN, SCN2A, SCRG1, SCYL1, SDC2, SDR16C5, SDR9C7, SEC23B, SEMA3A, SEMA3F, SEMA4D,
SENP3, SEPTIN4, SERPINE3, SESTD1, SETBP1, SETD2, SETDB2, SETMAR, SFXN3, SGF29, SGK1, SGSM3, SH3PXD2A, SH3YL1, SHBG, SHISA6, SIDT2, SIK3, SIX1, SIX2, SIX3, SIX4, SIX6, SKA2, SLC10A6,
SLC12A4, SLC14A2, SLC15A1, SLC15A3, SLC16A1, SLC16A10, SLC16A3, SLC17A1, SLC17A2, SLC17A3, SLC17A4, SLC17A5, SLC22A23, SLC24A2, SLC25A10, SLC25A12, SLC25A17, SLC25A2, SLC25A45, SLC2A4RG, SLC30A10, SLC35E4, SLC35G6, SLC38A1, SLC38A6,
SLC39A13, SLC39A5, SLC39A8, SLC3A1, SLC45A4, SLC4A11, SLC4A4, SLC4A5, SLC50A1, SLC6A1, SLC6A13, SLC6A9, SLC7A3, SLC7A6, SLC7A6OS, SLC8A1, SLC9A5, SLCO3A1, SLF2, SMAD6, SMARCC2, SMCO2, SMDT1, SMG1, SMNDC1,
SMOC1, SMPD3, SNAP91, SNRPC, SNRPF, SNTB1, SNTG2, SNU13, SNX17, SOX18, SOX7, SPACA3, SPAG4, SPDEF, SPDYE3, SPEM1, SPI1, SPON1, SPPL2A, SPPL3, SPSB2, SPTBN1, SRA1, SREBF2, SRGAP2,
SSBP3, ST13, ST18, ST3GAL3, ST3GAL4, ST3GAL6, ST8SIA1, STAC2, STAG3, STARD3, STAT2, STAT6, STAU2, STH, STK35, STK36, STMN3, SUFU, SUGP1, SUOX, SUPT4H1, SUSD5, SYN3, SYT14, SYT6,
SYTL2, SYTL3, SZT2, TAF6, TAF7, TAFA3, TAFA4, TAGLN, TARS2, TASOR, TBC1D23, TBL1X, TBX2, TCAP, TCF19, TCF20, TCF4, TCF7L2, TCL1A, TCL1B, TCP11L2, TDRD7, TDRD9, TECPR2, TEF,
TENM3, TENT5A, TEX14, TFAM, TFAP2A, TFAP2B, TFAP2C, TFAP2D, TFG, TGFB2, TGFBR1, THBS4, THOC7, THRB, THSD7A, THY1, TIGD1, TIGD2, TIMELESS, TJP2, TKT, TKTL1, TLL1, TLX1, TMC1,
TMCO1, TMED10, TMEM102, TMEM119, TMEM134, TMEM161B, TMEM18, TMEM184B, TMEM229B, TMEM258, TMEM45A, TMEM72, TMEM98, TMT1B, TMTC4, TNFRSF6B, TNFSF12, TNFSF12-TNFSF13, TNKS, TNRC6B, TNRC6C, TNXB, TOB2, TOMM40, TOMM70,
TOP1, TOR1AIP1, TOR1AIP2, TOX, TOX2, TP53AIP1, TPI1, TPM1, TPPP3, TPRA1, TPSD1, TRABD2B, TRAF1, TRAF3IP2, TRAIP, TRAM1, TRAPPC3L, TREH, TRIM37, TRIM38, TRIM4, TRIM40, TRIM8, TRIP11, TRIT1,
TRPM1, TRPM3, TRUB1, TSC22D1, TSC22D2, TSC22D4, TSHZ3, TSNAXIP1, TSPAN10, TSPAN8, TSPOAP1, TSPYL1, TSPYL4, TSSK6, TTC17, TTC8, TTN, TYRP1, UBA7, UBAP2, UBD, UBE2G1, UBE2I, UBE2R2, UBQLN1,
ULK4, UNKL, UPK1A, USP2, USP4, USP5, USP50, USP53, UTRN, VARS2, VAV3, VCL, VEGFA, VIPR2, VPS18, VPS45, VRTN, VSX1, VSX2, VTI1A, VWA5B1, WBP2NL, WDR25, WDR86, WNT10A,
WNT3, WNT7B, WWOX, XKR6, XPNPEP1, XPNPEP3, XPO6, XPO7, XRCC6, YAF2, YBX3, YIPF4, YIPF5, YJEFN3, YPEL2, ZAN, ZBTB2, ZBTB32, ZBTB38, ZBTB4, ZBTB7B, ZC2HC1C, ZC3H7B, ZCCHC14, ZCRB1,
ZCWPW1, ZDHHC1, ZDHHC9, ZEB2, ZFHX3, ZFP2, ZFP30, ZFYVE1, ZGPAT, ZHX3, ZIC1, ZIC2, ZIC3, ZKSCAN1, ZKSCAN3, ZKSCAN4, ZKSCAN8, ZMAT2, ZMAT3, ZMAT4, ZNF10, ZNF101, ZNF14, ZNF140, ZNF142,
ZNF165, ZNF184, ZNF268, ZNF277, ZNF281, ZNF3, ZNF322, ZNF354B, ZNF366, ZNF391, ZNF454, ZNF462, ZNF488, ZNF516, ZNF540, ZNF571, ZNF573, ZNF605, ZNF607, ZNF608, ZNF621, ZNF652, ZNF664, ZNF76, ZNF770,
ZNF793, ZNF839, ZNF891, ZNRD2, ZP4, ZPBP2, ZSCAN12, ZSCAN16, ZSCAN21, ZSCAN23, ZSCAN26, ZSCAN31, ZSCAN9, ZSWIM6, ZZEF1

Gene set: REFRACTIVE ERROR
